Organism: Danio rerio
Source: Gene Ontology annotations
Aspect: molecular function
Evidence codes: IBA biological aspect of ancestor; IEA electronic annotation; ISS sequence or structural similarity

Genes annotated directly (7):
- mtm1 (myotubularin 1): enables, IEA
- mtmr14 (myotubularin related protein 14): enables, IBA
- mtmr2 (myotubularin related protein 2): enables, IEA; ISS; IBA
- mtmr3 (myotubularin related protein 3): enables, IBA; IEA
- mtmr4 (myotubularin related protein 4): enables, IEA
- mtmr8 (myotubularin related protein 8): enables, IEA; ISS
- synj1 (synaptojanin 1): enables, IEA

GO term: phosphatidylinositol-3,5-bisphosphate 3-phosphatase activity
Catalysis of the reaction: 1-phosphatidyl-1D-myo-inositol 3,5-bisphosphate + H2O = 1-phosphatidyl-1D-myo-inositol 5-phosphate + phosphate + 2 H+.
Identifier: GO:0052629
Parent terms: is a phosphatidylinositol-3,5-bisphosphate phosphatase activity
